Organism: Mus musculus
Source: MSigDB 2026.2.Mm, GO biological process

Members (14):
- Slc7a1 (solute carrier family 7 (cationic amino acid transporter, y+ system), member 1)
- Slco3a1 (solute carrier organic anion transporter family, member 3a1)
- Slc3a2 (solute carrier family 3 (activators of dibasic and neutral amino acid transport), member 2)
- Ace2 (angiotensin converting enzyme 2)
- Slc66a1 (solute carrier family 66 member 1)
- Slc15a4 (solute carrier family 15, member 4)
- Slc38a5 (solute carrier family 38, member 5)
- Slc36a4 (solute carrier family 36 (proton/amino acid symporter), member 4)
- Slc16a10 (solute carrier family 16 (monocarboxylic acid transporters), member 10)
- Slc7a5 (solute carrier family 7 (cationic amino acid transporter, y+ system), member 5)
- Slc38a3 (solute carrier family 38, member 3)
- Slc25a29 (solute carrier family 25 (mitochondrial carrier, palmitoylcarnitine transporter), member 29)
- Slc6a14 (solute carrier family 6 (neurotransmitter transporter), member 14)
- Slc7a8 (solute carrier family 7 (cationic amino acid transporter, y+ system), member 8)

Gene list: GOBP_AROMATIC_AMINO_ACID_TRANSPORT
aromatic amino acid transport
Exact source: GO:0015801
